Organism: Homo sapiens
Source: ChEA3 tissue library, lymphatic
Content: genes co-expressed with the factor in samples of this tissue

Co-expressed genes (299):
SEPTIN8, NUCKS1, ADGRA3, TRAM1, GALNT1, STS, PTPN21, VKORC1L1, RAD23B, PARD3, RBFOX2, PCDHGA2, ZNF423, NBR1, AADAT, TJP2, UBTD2, ZHX1, KIF5B, MAP4K3, RDX, SYNCRIP, RP11-73M18.2, POSTN, TJP1,
ZMYND11, KLHL23, FNBP1L, ZNF146, CXADR, CD2AP, NET1, PLEKHA5, ANO6, TMEM263, CSDE1, KTN1, FLRT3, DBN1, ATP9A, NHSL1, IPO7, FAM20B, PCDHB14, LRP11, GOLIM4, NEBL, DYNC1I2, PPM1H, TWF1,
DDAH1, SEPTIN11, ZFHX4, DZIP1, SOCS6, GOPC, KCTD3, PTPRF, CALD1, F11R, XPOT, ITGAV, PAIP1, SLC44A1, OSBP, MAGI3, QSER1, MYO1D, ATP7B, SPIN1, RALBP1, PRRG1, YWHAE, ANKS1A, WASF1,
ARL1, AMOT, GOLGA5, CDK2AP1, ACER2, SETD3, IPO8, BEX3, TRUB1, CDC42BPA, MTUS1, OCRL, ITGB1, SP6, FAT1, COBL, TWSG1, MDFI, CD9, SRP72, ECPAS, MAP7, KDM1B, LARP4, TBX18,
ATPAF1, PTPRM, CALU, YWHAG, TCAF1, PSCA, KPNB1, HDAC2, GTF2IP4, EPAS1, EXOC6B, PCDHB2, ZFP91, CAMSAP2, DPRX, TNFRSF21, HACD3, LOX, SGIP1, EIF3FP1, MAP1B, MSANTD3-TMEFF1, SEPTIN10, ITPRID2, AHCYL1,
ZNF618, SCNN1G, SH3D19, TRIM24, POF1B, SSRP1, ENAH, EVPL, NRG3, SPATA18, ZFYVE9, BPNT2, ZNF658, MFAP2, FUBP3, EDA2R, HMGCS1, NRAS, ATP2A2, PTPRA, ASAP2, FXYD3, BMPR2, EEA1, IPO5,
DYNC1LI2, EPB41L2, CCNG1, PHGDH, CD276, SOWAHB, PCDHGA4, LIMA1, PREPL, RAB10, CYTH3, PCDHB13, PCDHGB7, AMOTL2, IMPACT, RP11-51F16.8, PTK2, CDS1, TULP3, PPARG, LINGO1, ATMIN, PRTFDC1, TMED7, EFNB3,
LRP6, UBFD1, JCAD, RUNX1T1, IGSF3, GTF2A1, SEPTIN5, NFE2L1, HDLBP, KPNA3, FAM114A1, KIF3C, FHIP1A, PTPN12, MPDZ, KHDRBS3, FNDC3B, PDLIM5, CIMAP3, CTNND1, CCDC102B, CAB39L, NOP56P2, CCNYL1, NARS1,
MFAP3L, GOLGA4, RAB5B, TM9SF3, SRP9P1, MEX3A, SPATA12, RFK, CGNL1, HLTF, PCDHB6, PCDHB10, EPRS1, PUM3, DENND4C, SMARCA1, CST6, TOX3, KDM1A, ST13, DOCK1, LMAN1, DLG1, MAN1A2, RPL31P20,
AFAP1, CDH1, LTBP2, SLK, CMTM4, CDC27, EPB41L1, TACSTD2, IGFBP3, FERMT1, FSCB, BMP4, SPINT1, FBXL7, MID1, HID1, PURG, RP11-598P20.5, TCEAL9, RHOJ, ZFPM2, TXNRD3, SOX13, RP11-959I15.1, UBE2E1,
VPS35, VAT1, DDR1, SEC31A, PTPN11, AC023283.1, GPRC5B, HSD3B1, RAC1, CYP4Z2P, RP11-216L13.17, ZMYM4, ADAMTSL1, ODAD2, HSP90B1, AMMECR1LP1, AL109923.1, ADGRF4, GTF2I, RPL7L1P2, GNA14, PPP2CB, APP, FABP5P7, SMAD9,
GFPT1, NECTIN1, ATP8B1, SMAD1, ACE2, ATP2C1, KIDINS220, RYK, TBX3, FZD5, GRHL3, SERBP1, B4GALT5, C5orf24, DCTN4, TRIM44, ZNRF3, OR7E91P, ISM2, NF1P4, UNC5B, TCF7L1, VSIG2, THRA

Transcription factor: ZNF664 (zinc finger protein 664)
